outflow tract morphogenesis
Macaca mulatta, Gene Ontology annotations

The process in which the anatomical structures of the outflow tract are generated and organized. The outflow tract is the portion of the heart through which blood flows into the arteries.

Identifier: GO:0003151
Parent terms: is a anatomical structure morphogenesis; part of heart morphogenesis
Child terms with annotated genes: outflow tract septum morphogenesis (18); cardiac neural crest cell development involved in outflow tract morphogenesis (7)
Aspect: biological process
Evidence codes: IBA biological aspect of ancestor; IEA electronic annotation

Genes annotated directly (1):
- ELN (elastin): involved in, IBA; IEA

Genes annotated directly: involved in, IEA (34):
- NPY2R (neuropeptide Y receptor Y2)
- DVL2 (dishevelled segment polarity protein 2)
- SEMA3C (semaphorin 3C)
- ZFPM2 (zinc finger protein, FOG family member 2)
- SFRP2 (secreted frizzled related protein 2)
- PITX2 (paired like homeodomain 2)
- HAND2 (heart and neural crest derivatives expressed 2)
- FOXH1 (forkhead box H1)
- ZFPM1 (zinc finger protein, FOG family member 1)
- TGFB2 (transforming growth factor beta 2)
- NPY5R (neuropeptide Y receptor Y5)
- RYR1 (ryanodine receptor 1)
- BMP4 (bone morphogenetic protein 4)
- RBPJ (recombination signal binding protein for immunoglobulin kappa J region)
- BMPR1A (bone morphogenetic protein receptor type 1A)
- BMPR2 (bone morphogenetic protein receptor type 2)
- HEY2 (hes related family bHLH transcription factor with YRPW motif 2)
- TBX2 (T-box transcription factor 2)
- ISL1 (ISL LIM homeobox 1)
- SOX17 (SRY-box transcription factor 17)
- TGFBR2 (transforming growth factor beta receptor 2)
- DVL1 (dishevelled segment polarity protein 1)
- TBX20 (T-box transcription factor 20)
- HEYL (hes related family bHLH transcription factor with YRPW motif like)
- ILK (integrin linked kinase)
- NOTCH1 (notch receptor 1)
- CTNNB1 (catenin beta 1)
- PRICKLE1 (prickle planar cell polarity protein 1)
- PLXND1 (plexin D1)
- NOG (noggin)
- NIPBL (NIPBL cohesin loading factor)
- NPY1R (neuropeptide Y receptor Y1)
- SOX11 (SRY-box transcription factor 11)
- GJA5 (gap junction protein alpha 5)

Further genes annotated to more specific terms (13):
NKX2-5 EDNRA FOLR1 JAG1 GATA6 NRP2 PARVA ENG CDC42 LRP2 SMAD6 FGF8 EDN1
